Gene set: MP_ABNORMAL_SPATIAL_WORKING_MEMORY
Species: Mus musculus
Database: MSigDB 2026.2.Mm, Mammalian Phenotype Ontology
Description: anomaly in the ability to spontaneously process spatial location information in order to navigate or perform other behavior using such location cues, without previous encounters or training at that location
Exact source: MP:0008428

Members (99):
Sorcs3, Hivep2, Arl6ip5, Rtl4, Tspan7, Srgap3, Dgkh, Nrdc, Xpo4, Lrrtm1, Adra2c, Itm2b, Ldlr, Tuba1a, Mecp2, Grin2d, Zic2, Grin2a, Mapt, Lnpep, Scn1a, Rnf13, Grm7, Cry1, Zfhx2,
Kcnh3, Gpr88, Tanc1, Otc, Bex3, Stx1a, Aldh2, Son, Hprt1, Tlr3, Slc6a1, Eif4h, Grin1, Adra1d, Nlgn2, Dcdc2a, Sardh, Disc1, Iqsec2, Frrs1l, Camk2a, Wwc1, Ntrk2, Gprasp2, Rps7,
Gria4, Cers1, Ntrk1, Kalrn, Dgkb, Dcaf11, Nsun5, Brinp1, Lzts1, Hfe, Syngap1, Ptprz1, Capza2, Tbx1, Bace1, Foxb1, Comt, Calhm2, Lhx5as1, Apoe, Atxn1, Shank1, Tmem108, Spred1, Ids,
Trpc4ap, Chrna7, Dgcr8, Gdi1, Cdh2, Cbarp, Dlg4, Rab39b, Zc3h14, Dnmt1, Nqo2, C3, Lrrc7, Pde4b, L2hgdh, Zdhhc7, Map2k7, Ywhaz, Pik3r4, Slc6a8, Tcf20, Dlgap4, Ube2j2, Thoc2
